Organism: Homo sapiens
Source: Enrichr library DisGeNET
Set type: genes associated with a disease
Resource: https://www.disgenet.org

Genes (12):
GATA3 GGTLC1 HPGDS IL5 LOC102724197 MYD88 PTGDS RAG2 SERPINA1 SHARPIN TLR2 TLR4

Gene set: Eosinophilia, Tropical
